Organism: Homo sapiens
Source: Enrichr library PFOCR Pathways 2023
Set type: genes read from a pathway figure of a published paper
Resource: https://pfocr.wikipathways.org/

Genes (10):
- BRCA1 (BRCA1 DNA repair associated)
- CD55 (CD55 molecule (Cromer blood group))
- CD55B
- GPI (glucose-6-phosphate isomerase)
- LCK (LCK proto-oncogene, Src family tyrosine kinase)
- MLH1 (mutL homolog 1)
- NANOG (Nanog homeobox)
- PIGQ (phosphatidylinositol glycan anchor biosynthesis class Q)
- ROR2 (ROR family WNT receptor 2)
- SOX2 (SRY-box transcription factor 2)

Gene list: PMC5584126 F8
Study: PMC5584126
